Organism: Homo sapiens
Source: Enrichr library Virus-Host PPI P-HIPSTer 2020
Set type: human proteins that interact, or are predicted to interact, with a virus or viral protein
Resource: http://phipster.org/

Genes (68):
RBL2, YWHAZ, EP300, Q6P2N6, MTA2, STAT3, LILRB2, VPREB3, VSTM2B, IGSF3, CD8A, CD101, YWHAG, IGSF8, TPM4, ITGA4, YWHAB, RBL1, MPZL1, SFN, APP, CTLA4, SIRPA, YWHAE, GRB2,
STAT1, CTNNB1, GPA33, SCN1B, LILRB1, RB1, HAPLN1, STX2, KIR3DS1, CD274, CUL3, TRGV3, YWHAH, HAPLN2, PDCD1, SCN3B, CD244, PILRB, MXRA8, VCAM1, SIRPB2, FN1, STMN4, CD200R1L, CD8B,
JAM3, SIRPB1, ESR1, DIABLO, JAML, BAG3, VARS1, CD4, THY1, IGSF6, ARHGEF4, FCHO2, NPM1, ATM, SRC, IGSF9, YWHAQ, ICOS

Gene list: Influenza A virus (A/Korea/426/1968(H2N2)) hemagglutinin (gene: HA)
